Organism: Homo sapiens
Source: Harmonizome dataset COSMIC Cell Line Gene CNV Profiles
Set type: cell line
Association: gene-cell line associations by copy number variation of gene across cell lines
Measurement: copy number variation by microarray

High copy number (4):
- KRTAP9-7 (keratin associated protein 9-7)
- MYCN (MYCN proto-oncogene, bHLH transcription factor)
- MYCNOS (MYCN opposite strand)
- SNORA40 (small nucleolar RNA, H/ACA box 40)

Low copy number (3):
- CELA3A (chymotrypsin like elastase 3A)
- KANK1 (KN motif and ankyrin repeat domains 1)
- RBFOX1 (RNA binding fox-1 homolog 1)

Gene set: NB13
